Organism: Homo sapiens
Source: Enrichr library DSigDB
Set type: genes related to a drug: targets, kinase assay hits, perturbation signatures and literature links
Resource: http://tanlab.ucdenver.edu/DSigDB/DSigDBv1.0/

Genes (29):
ACP2, AHR, AR, CFTR, ESR1, GCG, GPX1, HBB, IL6, INS, JUP, LDHA, LEP, MAPT, MLLT3, NFE2L2, NR0B1, NR1H4, NR1I2, NR3C1, PLA2G3, PNPLA3, PPARG, SENP8, SLC7A1,
TAS1R3, TDP1, TM9SF1, TNF

Set: Phenazopyridine hydrochloride BOSS
